# Apoptosis Block in Acute Myeloid Leukemia Cell

Organism: Homo sapiens
Source: Enrichr library Elsevier Pathway Collection
Set type: genes taking part in a curated pathway
Resource: http://www.transgene.ru/disease-pathways/

Genes (32):
AKT1 BAD BAX BBC3 BCL2 BCL2L1 BIRC5 CASP9 COPS8 FLT3 FLT3LG GRB2 HRAS JAK1 JAK2 KIT KITLG KMT2A KRAS MCL1 MLF1 NPM1 NRAS PDPK1 PIM1
PIM2 PPP1R15A SHC1 SOS1 STAT3 TP53 XIAP
